GTEx eQTL 2025
Organism: Homo sapiens
Source: Harmonizome
Significance values for all gene-SNP pairs testing likelihood that SNP affects gene expression

ZNF391 (chr6_27392986_C_CTG_b38; SNP on Chromosome 6 (Genotype Tissue Expression, rs3999102))
NIPAL3, RCAN3 (chr1_24436251_C_T_b38; SNP on Chromosome 1 (Genotype Tissue Expression, rs6658307))
PADI4 (chr1_17347907_C_T_b38; SNP on Chromosome 1 (Genotype Tissue Expression, rs2240336))
CHAF1A (chr19_4455865_A_G_b38; SNP on Chromosome 19 (Genotype Tissue Expression, rs12459922))
JPH1 (chr8_74164696_C_T_b38; SNP on Chromosome 8 (Genotype Tissue Expression, rs2102044))
PYGL (chr14_50897653_T_C_b38; SNP on Chromosome 14 (Genotype Tissue Expression, rs12589665))
GSTT2B, SLC2A11 (chr22_23914505_AT_A_b38; SNP on Chromosome 22 (Genotype Tissue Expression, rs11287675))
CRAT, PTPRA (chr9_129126041_C_G_b38; SNP on Chromosome 9 (Genotype Tissue Expression, rs10988218))
GRIK5 (chr19_42072800_G_C_b38; SNP on Chromosome 19 (Genotype Tissue Expression, rs7251466))
SLC9A7 (chrX_46758886_C_G_b38; SNP on Chromosome X (Genotype Tissue Expression, rs1056846))
ZNF212 (chr7_149243546_C_T_b38; SNP on Chromosome 7 (Genotype Tissue Expression, rs78922783))
CDC14C (chr7_48927123_C_G_b38; SNP on Chromosome 7 (Genotype Tissue Expression, rs10279457))
GABRR1 (chr6_89236831_C_T_b38; SNP on Chromosome 6 (Genotype Tissue Expression, rs6922085))
CLTB (chr5_176400636_C_T_b38; SNP on Chromosome 5 (Genotype Tissue Expression, rs13181024))
EMB (chr5_50173150_C_T_b38; SNP on Chromosome 5 (Genotype Tissue Expression, rs4865913))
ZNF69 (chr19_11890134_C_T_b38; SNP on Chromosome 19 (Genotype Tissue Expression, rs11669983))
TNNI1 (chr1_201406623_T_C_b38; SNP on Chromosome 1 (Genotype Tissue Expression, rs1256946))
ARFIP1 (chr4_152865254_G_A_b38; SNP on Chromosome 4 (Genotype Tissue Expression, rs11932017))
CLEC18A (chr16_69970895_C_A_b38; SNP on Chromosome 16 (Genotype Tissue Expression, rs62050620))
NCAM1 (chr11_112746599_G_C_b38; SNP on Chromosome 11 (Genotype Tissue Expression, rs12418750))
PJA1 (chrX_69217040_G_C_b38; SNP on Chromosome X (Genotype Tissue Expression, rs3860291))
SHC3 (chr9_89138885_G_C_b38; SNP on Chromosome 9 (Genotype Tissue Expression, rs10780224))
PYROXD1 (chr12_21452543_A_C_b38; SNP on Chromosome 12 (Genotype Tissue Expression, rs10841816))
MAPRE2 (chr8_54554478_C_T_b38; SNP on Chromosome 8 (Genotype Tissue Expression, rs4442121))
GSAP (chr7_77364260_C_T_b38; SNP on Chromosome 7 (Genotype Tissue Expression, rs1181898))
RBL2 (chr16_53479540_C_G_b38; SNP on Chromosome 16 (Genotype Tissue Expression, rs17801498))
STK39 (chr2_241132865_G_A_b38; SNP on Chromosome 2 (Genotype Tissue Expression, rs11684830))
IL17RC (chr3_9911022_A_G_b38; SNP on Chromosome 3 (Genotype Tissue Expression, rs279572))
SERHL2 (chr22_42537620_A_C_b38; SNP on Chromosome 22 (Genotype Tissue Expression, rs4822161))
STRN4 (chr19_46721060_C_T_b38; SNP on Chromosome 19 (Genotype Tissue Expression, rs313842))
